immunodeficiency-centromeric instability-facial anomalies syndrome 3
Xenopus laevis, Alliance of Genome Resources disease annotations

An immunodeficiency-centromeric instability-facial anomalies syndrome characterized by autosomal recessive inheritance, recurrent infections in childhood and variable dysmorphic facial features that has material basis in homozygous mutation in the CDCA7 gene on chromosome 2q31.

Identifier: DOID:0090010
Synonyms: CDCA7-related condition; ICF3; ICF syndrome 3
Parent terms: is a immunodeficiency-centromeric instability-facial anomalies syndrome
Evidence codes: IEA electronic annotation

Associated genes (2):
- cdca7.L (cell division cycle associated 7 L homeolog): implicated via orthology, IEA based on CDCA7 (Hsa)
- cdca7.S (cell division cycle associated 7 S homeolog): implicated via orthology, IEA based on CDCA7 (Hsa)
